Gene list: BIOCARTA_TPO_PATHWAY
Species: Mus musculus
Database: MSigDB 2026.2.Mm, BioCarta pathways
Description: TPO Signaling Pathway. Thrombopoietin (TPO) binds to its receptor inducing aggregation and activation. TPO signals its growth regulating effects to the cell through several major pathways including MAPK (ERK and JNK), Protein Kinase C, and JAK/Stat.

Members (25):
Csnk2a1, Csnk2a2, Fos, Grb2, Hras, Jak2, Jun, Map2k1, Mapk3, Mpl, Pik3ca, Pik3cg, Pik3r1, Plcg1, Prkca, Prkcb, Raf1, Rasa1, Shc1, Sos1, Stat1, Stat3, Stat5a, Stat5b, Thpo
